Organism: Homo sapiens
Source: Enrichr library Rummagene signatures
Set type: gene sets mined from supplementary tables of open-access papers
Resource: https://rummagene.com/

Labelled down (312):
USP53, FBN2, SPIRE1, POLR3C, VAT1L, RASSF8, VAMP3, WDR83OS, SERINC1, TXLNG, ACTR1B, PRKDC, STAT3, STAM, ZFP62, CFAP251, ANP32E, AACS, ZDHHC4, ARPC1B, ZFC3H1, AP2S1, GPR137B, GNB1, DAG1,
SLC37A3, FARP1, CEP78, DHTKD1, ANKLE2, CMPK1, KIF18B, BCAP31, NBEA, MOB1B, RIPK2, POM121, NFAM1, MTHFD1L, CSMD2, RPL23A, HSPD1, ABCA5, SLC4A7, KRT8, LMF2, NXPE3, ABHD6, SRSF5, DMXL2,
RALB, ACTR8, CELSR1, ITGA3, FASN, BATF2, NAP1L1, RNF217, CDK19, PLCL2, KRT6A, BNIP3L, KIAA1549L, USP50, MYO10, MSRB2, AAR2, IRAG2, UQCC1, FIBP, EEF1E1, SYNGR2, STIM1, MICAL2, TTC1,
B2M, DAD1, RDH11, HNRNPL, RIMS2, EXOC7, XXYLT1, TRIM37, TLR1, SETBP1, CDIN1, NUP153, SLC9A1, RPL39, RANBP10, NEK2, RIPOR1, ZDHHC3, WDR3, CCT3, DUSP22, PANX2, SMAD4, TM9SF3, ABCC3,
WWTR1, SPRYD3, HMCES, XPO5, SYAP1, TTC27, AFMID, STARD9, EPS15L1, RRP15, GNL3, SERINC2, HBG2, RNFT2, FAR2, SAMD8, CDC50A, SNX19, MSI2, SLC38A2, RPL5, TCF7L2, EML5, TRIP13, CLASP1,
TUBA1A, ITGAX, BORCS8-MEF2B, IFITM2, L3MBTL4, IP6K2, H2BC13, UBAC2, SPI1, FLOT1, KRT6C, CNPY3, L3MBTL2, LRRFIP2, PGPEP1, INSR, RBBP7, GPR180, HYCC2, TNPO2, SNX5, AGRN, TMTC1, ITGB6, DGCR8,
EEF2K, MTA3, TAF4B, SYT15B, PDPR, TPTE2, XKRX, CFAP44, TM7SF3, NR5A2, GOLGA4, CAPRIN1, FRAS1, DYNLL1, EFEMP2, ZXDC, ARAP2, ATOX1, TPTE, AGPAT3, RPS11, VEGFC, ZFYVE27, POM121C, YLPM1,
TUBD1, ATP5MC1, POLR1B, NDUFS3, FSTL1, COG5, SERAC1, SPPL3, CAPN10, NSD2, SLC25A16, FAM120B, USP39, APEH, RERE, KRT6B, VTA1, ARMC2, ZNF646, ZMIZ1, HS3ST3A1, CARM1, CACTIN, SH2B2, RPS14,
BACH2, AATF, HBG1, EYA1, SPOCK1, MCFD2, CSF3R, KCNQ5, TPCN1, CAPG, CNKSR3, FANCA, POM121B, MTRF1, AHI1, SYT15, CPT1A, ME1, YEATS2, TRERF1, DCAF13, EML6, CADM4, JADE3, CSGALNACT1,
RPS12, ZNF407, ZNF420, PSEN2, FBXO24, SEC62, SEMA5A, QDPR, LDAH, BICD2, ARHGDIB, SNTG2, MAPKBP1, HEATR5A, NARF, IFITM3, ZBTB16, NIPA1, ADGRA3, MAP3K14, ARSG, STXBP5, DIAPH3, TADA2A, CD164,
CEP44, SELL, SLC8A3, PIGQ, SLF1, POR, FLNB, SLC1A4, HP1BP3, LMF1, CDK13, PPM1A, MAML3, KIF2A, CUL4A, FAM171B, MEF2B, ACVR1, CCDC57, DHX34, EXOC4, EYA3, CYFIP1, VWCE, XPR1,
RPF2, DEUP1, PPP4R3B, ALG8, RBM4, NCOA7, MLH3, TM9SF4, MDGA1, RALGAPA2, KBTBD2, RANBP2, TFCP2, SND1, TRAPPC4, FRMD4A, KMT2C, FBXL13, ADGRV1, SIAE, NCOR1, UGGT1, OAT, NOTCH2, NOL12,
NDUFB10, NAV2, TFRC, SLC12A6, RNF121, KDM3B, USP34, CNN2, SMARCC1, CPNE8, ZNF274, TRAP1

Gene set: PMC5667857-pone.0187581.s003.xls-down Tumor Vs skin-Unnamed 14
Study: PMC5667857
